Breast_Andre09_36genes
Homo sapiens, GeneSigDB

Table 4: Exons located in unchanged genes that are overexpressed in malignant tumours with high splice indices in cancer Some exons appear two or more times because multiple probes recognise the same exon. SI=splice index.

Tissue: Breast
Study organism: Human
Platform: Custom cDNA Array
Source paper: PMID 19249242, Table41

Genes (21):
ABCA13, ABI2, ACOX2, C21orf58, CD47, CGA, CLCC1, CYP4B1, DYNC1I2, GNS, IFI27L2, IFITM2, IFT20, LAIR1, NASP, NME2, NPIPA1, TCF12, TMPRSS4, TTBK2, ZFYVE19
